# Hereditary Spastic Paraplegia Superpanel

Organism: Homo sapiens
Source: PanelApp Australia gene panels (green: diagnostic grade; amber: borderline; red: low evidence)

Genes on the panel (170):
- ENTPD1: green, (biallelic; Spastic paraplegia 64, autosomal recessive MIM#615683) PMID:24482476 PMID:30652007
- PNPLA6: green, (biallelic; Spastic paraplegia 39, autosomal recessive, 612020) PMID:18313024 | amber, (biallelic; Spastic paraplegia 39, autosomal recessive, MIM#	612020) PMID:18313024
- CLPP: red, (biallelic; Perrault syndrome 3 MIM#614129) PMID:22037954
- KIF1C: green, (biallelic; Spastic ataxia 2, autosomal recessive, 611302; Spastic ataxia 2, autosomal recessive) PMID:24482476 PMID:24319291
- POLR3A: green, (biallelic; Spastic ataxia) PMID:31637490
- SLC19A3: red, (biallelic; Biotin-thiamine-responsive basal ganglia disease, MIM#607483)
- TFG: green, (biallelic; Spastic paraplegia 57, autosomal recessive, MIM# 615658) PMID:30467354 PMID:30157421
- SAMHD1: green, (biallelic; Aicardi Goutieres syndrome 5, MIM# 612952)
- WASHC5: green, (monoallelic; Spastic paraplegia 8, autosomal dominant, 603563; MONDO:0011339) PMID:23455931 PMID:17160902
- CYP2U1: green, (biallelic; Spastic paraplegia 56, autosomal recessive, 615030) PMID:23176821 PMID:32006740
- ATAD3A: green, (both monoallelic and biallelic; Harel-Yoon syndrome, MIM# 617183) PMID:28158749 PMID:27640307
- AP4B1: green, (biallelic; Spastic paraplegia 47, autosomal recessive, 614066) PMID:21620353 PMID:22290197
- ARSI: red, (biallelic; Childhood onset spastic paraplegia) PMID:24482476
- GAN: green, (biallelic; Giant axonal neuropathy-1, MIM#	256850) PMID:26381321 PMID:11062483
- SLC33A1 (solute carrier family 33 member 1): red, (monoallelic; Spastic paraplegia 42, autosomal dominant, MIM#	612539) PMID:19061983 PMID:20461110; (monoallelic; Spastic paraplegia 42, autosomal dominant; Congenital cataracts, hearing loss, and neurodegeneration 614482, AR:Spastic paraplegia 42, autosomal dominant, 61253) PMID:27935820 PMID:19061983
- GPT2: green, (biallelic; Neurodevelopmental disorder with microcephaly and spastic paraplegia, MIM# 616281) PMID:29882329 PMID:31471722
- DARS1: green, (biallelic; Brain stem and spinal cord Hypomyelination; leg spasticity) PMID:25527264 PMID:23643384; (biallelic; Hypomyelination with brainstem and spinal cord involvement and leg spasticity, MIM# 615281) PMID:25527264 PMID:23643384
- HPDL: green, (biallelic; Neurodevelopmental disorder with progressive spasticity and brain white matter abnormalities (NEDSWMA), MIM#619026; Progressive neurological disorder) PMID:32707086
- AP4M1: green, (biallelic; Spastic paraplegia 50, autosomal recessive, 612936) PMID:19559397 PMID:21937992
- FARS2 (phenylalanyl-tRNA synthetase 2, mitochondrial): green, (biallelic; Spastic paraplegia 77, autosomal recessive, 617046) PMID:26553276 PMID:25851414
- GFAP: green, (monoallelic; Alexander disease MONDO:0008752) PMID:11138011 PMID:18684770; (monoallelic; Alexander disease MONDO:0008752) PMID:34146839
- SPG11: green, (biallelic; Spastic paraplegia 11, autosomal recessive, MIM# 604360) PMID:18067136; (biallelic; Spastic paraplegia 11, autosomal recessive, MIM#	604360) PMID:18067136
- RTN2: green, (monoallelic; Spastic paraplegia 12, autosomal dominant, 604805; MONDO:0011489) PMID:22232211 PMID:27165006
- MARS1: amber, (biallelic; Spastic paraplegia 70, autosomal recessive, MIM# 620323) PMID:24482476 PMID:34585293
- FBXO7: green, (biallelic; Parkinson disease 15, autosomal recessive MIM#260300) PMID:18513678 PMID:19038853
- SNAPC4: green, (biallelic; Neurodevelopmental disorder with motor regression, progressive spastic paraplegia, and oromotor dysfunction, MIM# 620515) PMID:36965478
- PSEN1: green, (monoallelic; Alzheimer disease, type 3, with spastic paraparesis and apraxia, MIM# 607822) PMID:33274538
- ATL1: green, (both monoallelic and biallelic; Spastic paraplegia 3A, MIM 182600; Hereditary spastic paraplegia, AR) PMID:16401858 PMID:16537571; (both monoallelic and biallelic; Hereditary sensory neuropathy type ID, MIM 613708; Spastic paraplegia 3A, MIM 182600) PMID:16401858 PMID:16537571
- DSTYK: amber, (biallelic; Spastic paraplegia 23, MIM#270750) PMID:28157540 PMID:23862974
- PLP1: green, (x-linked; Spastic paraplegia 2, X-linked recessive, 312920) PMID:15627202 PMID:8012387; (x-linked; Spastic paraplegia 2, X-linked, MIM#	312920) PMID:15627202 PMID:8012387
- ERLIN1: green, (biallelic; Spastic paraplegia 62, 615681; Hereditary spastic paraplegia)
- HACE1: green, (biallelic; Spastic paraplegia and psychomotor retardation with or without seizures, 616756; MONDO:0014764) PMID:26424145 PMID:26437029
- SPG21 (SPG21 abhydrolase domain containing, maspardin): green, (biallelic; Mast syndrome, 248900; Spastic Paraplegia, autosomal recessive) PMID:14564668 PMID:24451228
- L1CAM: green, (x-linked; Hereditary spastic paraplegia, 308840; MASA syndrome, 303350)
- REEP2: green, (both monoallelic and biallelic; Spastic paraplegia 72, dominant and recessive, MIM# 615625; MONDO:0014282) PMID:33526816 PMID:28491902
- TUBA4A: green, (monoallelic; Spastic ataxia 11, autosomal dominant, MIM# 621226) PMID:38884572 PMID:37418012; (monoallelic; Hereditary ataxia MONDO:0100309, TUBA4A-related) PMID:38884572 PMID:37418012
- EXOSC3: amber, (biallelic; Pontocerebellar hypoplasia, type 1b; Complicated hereditary spastic paraplegia) PMID:25149867 PMID:23975261
- RNU7-1: green, (biallelic; Aicardi-Goutieres syndrome 9, MIM# 619487) PMID:33230297
- ADAR: green, (biallelic; Aicardi-Goutieres syndrome 6, 615010 autosomal recessive)
- GRID2: red, (monoallelic; Complicated spastic paraplegia) PMID:24122788
- RAB3GAP2: green, (biallelic; Martsolf syndrome	212720)
- NIPA1: green, (monoallelic; Spastic paraplegia 6, autosomal dominant, MIM# 600363; MONDO:0010878) PMID:14508710 PMID:15711826; (monoallelic; Spastic paraplegia 6, autosomal dominant, MIM#	600363) PMID:14508710 PMID:15711826
- SLC2A1: green, (both monoallelic and biallelic; GLUT1 deficiency syndrome 1, infantile onset, severe, MIM# 606777; Developmental delay)
- CPT1C: green, (monoallelic; Spastic paraplegia 73, autosomal dominant, MIM#616282; MONDO:0014568) PMID:25751282 PMID:30911584
- ALDH3A2: green, (biallelic; Sj gren-Larsson syndrome)
- DDHD2: green, (biallelic; Spastic paraplegia 54, autosomal recessive, MIM# 615033; MONDO:0014018) PMID:23486545 PMID:24482476; (biallelic; Spastic paraplegia 54, autosomal recessive, MIM#	615033; MONDO:0014018) PMID:23486545 PMID:24482476
- SELENOI: amber, (biallelic; Spastic paraplegia 81, autosomal recessive 618768; developmental delay) PMID:28052917 PMID:29500230
- ALS2: green, (biallelic; ALS2-related motor neuron disease, MONDO:0100227)
- SPART: green, (biallelic; Troyer syndrome, MIM# 275900; SPG20) PMID:12134148 PMID:20437587
- GBA2: green, (biallelic; Spastic paraplegia 46, autosomal recessive, 614409; MONDO:0013737) PMID:23332916 PMID:23332917; (biallelic; Spastic paraplegia 46, autosomal recessive, MIM#	614409) PMID:23332916 PMID:23332917
- PCYT2: green, (biallelic; global developmental delay; regression) PMID:31637422; (biallelic; Spastic paraplegia 82, autosomal recessive, MIM#	618770; global developmental delay) PMID:31637422
- CAPN1: green, (biallelic; Spastic paraplegia 76 autosomal recessive, 616907; MONDO:0014827) PMID:27153400
- UNC80: amber, (biallelic; Hypotonia, infantile, with psychomotor retardation and characteristic facies 2) PMID:27513830
- GLRX5: green, (biallelic; Spasticity, childhood-onset, with hyperglycinemia	616859) PMID:30770271
- ATP2B4: amber, (monoallelic; Pure and complicated hereditary spastic paraplegia) PMID:29691679 PMID:25798335
- BCAS3: green, (biallelic; Hengel-Maroofian-Schols syndrome, MIM# 619641) PMID:34022130
- GJC2: amber, (biallelic; Spastic paraplegia 44, autosomal recessive, MIM#	613206) PMID:19056803 PMID:31431325; (biallelic; Leukodystrophy, hypomyelinating, 2, 608804, AR; Spastic paraplegia 44, autosomal recessive 613206, AR) PMID:19056803 PMID:23684670
- DDHD1: green, (biallelic; Hereditary spastic paraplegia 28, MONDO:0012256)
- TBCB: amber, (biallelic; Neurodevelopmental disorder with behavioural abnormalities and childhood onset spastic paraplegia, MIM# 621382)
- IRF2BPL: amber, (monoallelic; Neurodevelopmental disorder with regression, abnormal movements, loss of speech, and seizures	618088) PMID:30166628
- AMFR: green, (biallelic; Spastic paraplegia 89, autosomal recessive, MIM# 620379) PMID:37119330
- SACS: green, (biallelic; Spastic ataxia, Charlevoix-Saguenay type, 270550; MONDO:0010041); (biallelic; Spastic ataxia, Charlevoix-Saguenay type, MIM@	270550)
- SOD1: green, (biallelic; Spastic tetraplegia and axial hypotonia, progressive, MIM#618598) PMID:31332433
- COQ7 (coenzyme Q7, hydroxylase): red, (biallelic; Hereditary spastic paraplegia, COQ7-related (MONDO#0019064))
- AP4E1: green, (biallelic; Spastic paraplegia 51, autosomal recessive, 613744) PMID:20972249 PMID:21620353
- KLC4: red, (biallelic; spastic paraplegia; progressive complicated spastic paraplegia) PMID:26423925
- IFIH1: green, (monoallelic; Aicardi-Goutieres syndrome 7 MIM#615846) PMID:25243380 PMID:31427910
- DNM2: red, (monoallelic; Complicated hereditary spastic paraplegia) PMID:26517984
- TECPR2: green, (biallelic; Spastic paraplegia 49, autosomal recessive, 615031; Autonomic-sensory neuropathy) PMID:23176824 PMID:26542466
- MAG: green, (biallelic; Spastic paraplegia 75, autosomal recessive, 616680; Cerebellar ataxia) PMID:31402626 PMID:24482476
- HARS2: red, (biallelic; Perrault syndrome 2, MIM#614926)
- SLC25A15: green, (biallelic; Hyperornithinemia-hyperammonemia-homocitrullinemia syndrome MIM#238970) PMID:16376511 PMID:22465082
- BICD2: amber, (both monoallelic and biallelic; Spinal muscular atrophy, lower extremity-predominant, 2A, autosomal dominant, MIM#615290; Spinal muscular atrophy, lower extremity-predominant, 2B, autosomal do) PMID:23664120 PMID:25497877
- NFU1: green, (biallelic; Multiple mitochondrial dysfunctions syndrome 1 (MIM#605711); Spastic paraplegia 93, autosomal recessive, MIM# 620938) PMID:36256512
- SERAC1: green, (biallelic; 3-methylglutaconic aciduria with deafness, encephalopathy, and Leigh-like syndrome, MIM# 614739)
- NOTCH1: green, (monoallelic; Genetic cerebral small vessel disease (MONDO:0018787), NOTCH1-related) PMID:35947102
- FA2H (fatty acid 2-hydroxylase): green, (biallelic; Spastic paraplegia 35, autosomal recessive, MIM#	612319) PMID:20104589 PMID:23745665; (biallelic; Spastic paraplegia 35, autosomal recessive, 611026; MONDO:0012866) PMID:20104589 PMID:23745665
- SOX10: amber, (monoallelic; Neurocristopathy; PCWH syndrome, MIM#609136) PMID:28534044
- KIF5A: green, (monoallelic; Spastic paraplegia 10, autosomal dominant, MIM# 604187) PMID:16489470 PMID:21623771; (monoallelic; Spastic paraplegia 10, autosomal dominant, MIM#	604187) PMID:16489470 PMID:21623771
- ZFR: red, (biallelic; Complicated hereditary spastic paraplegia) PMID:24482476
- TBCE: green, (biallelic; Encephalopathy, progressive, with amyotrophy and optic atrophy	617207)
- MTPAP: red, (biallelic; ?Spastic ataxia 4, autosomal recessive, 613672; Ataxia, spastic, 4) PMID:27391121 PMID:20970105
- ATP1A1 (ATPase Na+/K+ transporting subunit alpha 1): red, (monoallelic; Hereditary spastic paraplegia) PMID:31705535
- AMPD2: red, (biallelic; Spastic paraplegia 63 MIM#615686) PMID:24482476 PMID:30089829
- ARL6IP1: green, (biallelic; Spastic paraplegia 61, autosomal recessive, MIM#615685) PMID:24482476 PMID:31272422
- MAPK8IP3: green, (monoallelic; Neurodevelopmental disorder with or without variable brain abnormalities	618443) PMID:30945334
- BSCL2 (BSCL2 lipid droplet biogenesis associated, seipin): green, (biallelic; Silver spastic paraplegia syndrome MIM#270685; Encephalopathy, progressive, with or without lipodystrophy	MIM#615924); (monoallelic; Silver spastic paraplegia syndrome, 270685; HSP 17, MONDO:0010043)
- IBA57: green, (biallelic; Spastic paraplegia 74, autosomal recessive MIM#616451) PMID:25609768 PMID:30258207
- TAF1C: green, (biallelic; complex neurodevelopmental disorder, TAF1C-related, MONDO:0100038) PMID:40371665 PMID:32779182
- SHMT2: green, (biallelic; Neurodevelopmental disorder with cardiomyopathy, spasticity, and brain abnormalities (NEDCASB), MIM#619121; Congenital microcephaly) PMID:33015733
- SVBP: amber, (biallelic; Spastic paraplegia 94, autosomal recessive, MIM#	621150) PMID:39412222
- PNPLA8: green, (biallelic; Complex neurodevelopmental disorder, MONDO:0100038, PNPLA8-related)
- MARS2: green, (biallelic; Spastic ataxia 3, autosomal recessive MIM#611390) PMID:16672289 PMID:22448145
- KLC2: green, (biallelic; Spastic paraplegia, optic atrophy, and neuropathy, MIM#609541)
- AFG3L2: green, (biallelic; Spastic ataxia 5, autosomal recessive, MIM# 614487; Spinocerebellar ataxia 28, MIM# 610246) PMID:22022284 PMID:20208537
- FOXG1: red, (monoallelic; Rett syndrome)
- LARS2: red, (biallelic; Perrault syndrome 4 MIM#615300)
- HSPD1: green, (both monoallelic and biallelic (but biallelic mutations cause a more severe disease form); Leukodystrophy, hypomyelinating, 4, MIM#	612233; Spastic paraplegia 13, autosomal dominant, MIM#	605280) | amber, (monoallelic; Spastic paraplegia 13, autosomal dominant, MIM# 605280) PMID:26900593 PMID:11898127
- CCT5: red, (biallelic; Neuropathy, hereditary sensory, with spastic paraplegia; Sensory Neuropathy with Spastic Paraplegia) PMID:16399879
- AP4S1: green, (biallelic; developmental delay; Spastic paraplegia 52, autosomal recessive, 614067) PMID:21620353 PMID:25552650
- SLC1A4 (solute carrier family 1 member 4): green, (biallelic; Spastic tetraplegia, thin corpus callosum, and progressive microcephaly, 616657; MONDO:0014725) PMID:25930971 PMID:26138499
- RNF170: green, (biallelic; Spastic paraplegia 85, autosomal recessive, MIM# 619686) PMID:31636353
- KIF1A: green, (both monoallelic and biallelic; Spastic paraplegia 30, autosomal dominant MIM# 610357; Spastic paraplegia 30, autosomal recessive 620607) PMID:26410750 PMID:21487076
- AP5Z1: green, (biallelic; Spastic paraplegia 48, autosomal recessive, MIM# 613647; MONDO:0013342) PMID:26085577 PMID:33543803; (biallelic; Spastic paraplegia 48, autosomal recessive, MIM#	613647) PMID:26085577
- CYP27A1: green, (biallelic; Cerebrotendinous xanthomatosis, 213700; MONDO:0008948)
- TTR: red, (monoallelic; Amyloidosis, hereditary, transthyretin-related, MIM# 105210) PMID:8960746
- KIDINS220: green, (monoallelic; Spastic paraplegia, intellectual disability, nystagmus, and obesity, MIM# 617296; MONDO:0015007) PMID:27005418 PMID:29667355
- SPTSSA: amber, (both monoallelic and biallelic; Spastic paraplegia 90B, autosomal recessive , MIM# 620417; Spastic paraplegia 90A, autosomal dominant, MIM# 620416) PMID:36718090
- SPG7: green, (biallelic; Spastic paraplegia 7, autosomal recessive, 607259; MONDO:0011803) PMID:22571692; (biallelic; Spastic paraplegia 7, autosomal recessive, MIM#	607259) PMID:22571692
- VAMP1: amber, (monoallelic; Spastic ataxia 1, autosomal dominant, MIM#	108600) PMID:22958904; (monoallelic; Spastic ataxia 1, autosomal dominant, 108600) PMID:22958904
- GJA1: green, (biallelic; Hereditary spastic paraplegia; Oculodentodigital dysplasia, 164200, Oculodentodigital dysplasia, autosomal recessive, 257850) PMID:31023660
- ELOVL1: green, (monoallelic; Ichthyotic keratoderma, spasticity, hypomyelination, and dysmorphic facies, MIM#	618527) PMID:29496980 PMID:32123819
- TMEM63C: green, (biallelic; Spastic paraplegia 87, autosomal recessive, MIM# 619966)
- GAD1: red, (biallelic; Cerebralpalsy, spasticquadriplegic,1, 603513) PMID:15571623
- ATP13A2: green, (biallelic; Spastic paraplegia 78, autosomal recessive, 617225; Kufor-Rakeb syndrome, 606693 AR) PMID:27217339 PMID:28137957
- ARG1: green, (biallelic; Progressive spastic tetraplegia; Argininaemia, 207800) PMID:29726057
- REEP1: green, (monoallelic; Spastic paraplegia 31, autosomal dominant, 610250; MONDO:0012453) PMID:16826527 PMID:19034539; (monoallelic; Spastic paraplegia 31, autosomal dominant, MIM#	610250) PMID:16826527 PMID:19034539
- TUBB4A: green, (monoallelic; Leukodystrophy, hypomyelinating, 6, MIM#	612438) PMID:23582646 PMID:24850488 | amber, (monoallelic; ataxia; Leukodystrophy, hypomyelinating, 612438 AD) PMID:23582646 PMID:24850488
- SEC31A: amber, (biallelic; Neurodevelopmental disorder with spastic quadriplegia, optic atrophy, seizures, and structural brain anomalies, MIM#	618651; congenital neurodevelopmental syndr) PMID:30464055
- TPP1: red, (biallelic; Ceroid lipofuscinosis neuronal 2, MIM#204500) PMID:27217339
- STXBP1: red, (monoallelic; Spasticity; Early infantile epileptic encephalopathy 4) PMID:32815282
- AIMP1: green, (biallelic; Leukodystrophy, hypomyelinating, 3, MIM#260600) PMID:21092922 PMID:24958424
- UCHL1: green, (both monoallelic and biallelic; Spastic paraplegia 79A, autosomal dominant, MIM# 620221; Spastic paraplegia 79, autosomal recessive, 615491) PMID:23359680 PMID:3340629
- GCH1: green, (both monoallelic and biallelic; Dystonia, DOPA-responsive, with or without hyperphenylalaninemia, MIM#	128230) PMID:21935284 PMID:24509643; (monoallelic; Hereditary spastic paraplegia MONDO:0019064, GCH1-related) PMID:21935284 PMID:24509643
- CCDC88C: amber, (monoallelic; Early-onset pure hereditary spastic paraplegia) PMID:33602173
- AAAS: amber, (biallelic; Achalasia-addisonianism-alacrimia syndrome MIM#231550; complicated hereditary spastic paraplegia) PMID:30381913
- NKX6-2: green, (biallelic; Spastic ataxia 8, autosomal recessive, with hypomyelinating leukodystrophy, 617560; MONDO:0033043) PMID:28575651 PMID:15601927
- MTRFR (mitochondrial translation release factor in rescue): green, (biallelic; Spastic paraplegia 55, autosomal recessive, 615035; optic atrophy and spasticity, tibial muscle weakness and atrophy, peripheral neuropathy) PMID:23188110 PMID:24080142
- KPNA3: green, (monoallelic; Spastic paraplegia-88 (SPG88), MIM#620106) PMID:34564892
- B4GALNT1: green, (biallelic; Spastic paraplegia 26, autosomal recessive MIM#609195); (biallelic; Spastic paraplegia 26, autosomal recessive, 609195)
- FAR1: green, (both monoallelic and biallelic; Cataracts, spastic paraparesis, and speech delay, MIM#619338; Peroxisomal fatty acyl-CoA reductase 1 disorder, MIM#	616154)
- VPS37A: amber, (biallelic; Spastic paraplegia 53, autosomal recessive, MIM# 614898, AR) PMID:22717650
- KCNA2: green, (monoallelic; Hereditary spastic paraplegia and ataxia)
- ZFYVE26 (zinc finger FYVE-type containing 26): green, (biallelic; Spastic paraplegia 15, autosomal recessive, MIM#	270700); (biallelic; Spastic paraplegia 15, autosomal recessive, 270700; MONDO:0010044) PMID:31385551
- ZFYVE27: red, (monoallelic; Spastic paraplegia 33, autosomal dominant, MIM#610244) PMID:29980238 PMID:18606302
- FICD: green, (biallelic; Spastic paraplegia 92, autosomal recessive, MIM# 620911) PMID:36136088
- GBE1: green, (biallelic; Polyglucosan body disease, adult form MIM#263570) PMID:23034915
- UBAP1: green, (monoallelic; Spastic paraplegia 80, autosomal dominant 618418) PMID:31696996 PMID:32934340; (monoallelic; Childhood-onset hereditary spastic paraplegia; Spastic paraplegia 80, autosomal dominant	618418) PMID:31696996
- GALC: green, (biallelic; Krabbe disease MIM#245200) PMID:9272171 PMID:11971051
- RAB3A: green, (monoallelic; neurodevelopmental disorder MONDO:0700092) PMID:40166812
- INPP4A: green, (biallelic; Neurodevelopmental disorder with growth impairment, quadriparesis, and poor or absent speech, MIM# 621354)
- ALK: amber, (monoallelic; Spastic-dystonic diplegia)
- ALDH18A1: green, (both monoallelic and biallelic; Spastic paraplegia 9B, autosomal recessive, MIM#	616586; Spastic paraplegia 9A, autosomal dominant, MIM# 601162) PMID:26026163 PMID:29915212; (both monoallelic and biallelic; Spastic paraplegia 9B, autosomal recessive, MIM# 616586; Spastic paraplegia 9A, autosomal dominant, MIM# 601162) PMID:26026163 PMID:29915212
- KDM5C: green, (x-linked; Intellectual developmental disorder, X-linked syndromic, Claes-Jensen type MIM# 300534; MONDO:0010355) PMID:15586325 PMID:32279304
- PI4KA: green, (biallelic; Neurodevelopmental syndrome with hypomyelinating leukodystrophy; Spastic paraplegia 84, autosomal recessive, MIM# 619621)
- ABHD16A: green, (biallelic; Spastic paraplegia 86, autosomal recessive, MIM# 619735; Intellectual Disability)
- LYST: amber, (biallelic; spastic paraplegia; Spastic paraplegia) PMID:26307451 PMID:24521565
- MED27: green, (biallelic; Neurodevelopmental disorder with spasticity, cataracts, and cerebellar hypoplasia, MIM# 619286) PMID:33443317
- IFRD1: red, (monoallelic; autosomal dominant hereditary spastic paraplegia associated with peripheral neuropathy and ataxia) PMID:29362493
- ABCD1: green, (x-linked; Adrenoleukodystrophy, MIM#	300100); (x-linked; spastic paraparesis; Hereditary spastic paraplegia)
- CCDC82: green, (biallelic; Neurodevelopmental disorder, MONDO:0700092, CCDC82-related) PMID:35373332 PMID:35118659
- SPAST: green, (monoallelic; Spastic paraplegia 4, autosomal dominant, 182601) PMID:30476002 PMID:30006150; (both monoallelic and biallelic; Spastic paraplegia 4, autosomal dominant, MIM# 182601; Cerebral Palsy MONDO:0006497, SPAST-related, AR) PMID:41000004
- RNASEH2B: green, (biallelic; Aicardi Goutieres syndrome 2, MIM# 610181) PMID:29691679 PMID:30223285
- PGAP1: red, (biallelic; Mental retardation, autosomal recessive 42) PMID:24482476
- SLC16A2: green, (x-linked; Allan-Herndon-Dudley syndrome, 300523, XL) PMID:15980113 PMID:31410843
- WDR45B: green, (biallelic; Profound developmental delay, early-onset refractory epilepsy, progressive spastic quadriplegia and contractures, and brain malformations; Neurodevelopmental di) PMID:21937992 PMID:28503735
- RINT1 (RAD50 interactor 1): green, (biallelic; Hereditary spastic paraplegia, MONDO:0019064, RINT1-related) PMID:37463447 PMID:38990652
- ACOX1: red, (biallelic; Pseudoneonatal adrenoleukodystrophy) PMID:18536048
- FXN: green, (biallelic; Friedreich ataxia, 229300)
- ERLIN2: green, (monoallelic; Spastic paraplegia 18, autosomal recessive, MIM# 611225; Spastic paraplegia 18A, autosomal dominant, MIM# 620512) PMID:23109145 PMID:21330303; (both monoallelic and biallelic; Spastic paraplegia 18, autosomal recessive, MIM# 611225; Spastic paraplegia 18A, autosomal dominant, MIM# 620512) PMID:23109145 PMID:21330303
- WDR48: red, (biallelic; Spastic paraplegia) PMID:24482476
- USP8 (ubiquitin specific peptidase 8): amber, (biallelic; Complicated hereditary spastic paraplegia) PMID:24482476
- OPA3: green, (biallelic; 3-methylglutaconic aciduria, type III, MIM#	258501); (biallelic; 3-methylglutaconic aciduria, type III, MIM# 258501)
- CYP7B1: green, (biallelic; Spastic paraplegia 5A, autosomal recessive, MIM#	270800) PMID:19439420 PMID:18252231; (biallelic; Spastic paraplegia 5A, autosomal recessive, 270800; MONDO:0010047) PMID:19439420 PMID:18252231
- TSPOAP1: green, (biallelic; Dystonia, intellectual disability and cerebellar atrophy) PMID:33539324 | red, (biallelic; Dystonia 22, MIM# 620453) PMID:33539324
- SARS2: red, (biallelic; Progressive spastic paraplegia) PMID:27279129
- NT5C2: green, (biallelic; Spastic paraplegia 45, autosomal recessive, MIM# 613162; MONDO:0013165) PMID:24482476 PMID:32153630
- C19orf12 (chromosome 19 open reading frame 12): green, (both monoallelic and biallelic; Neurodegeneration with brain iron accumulation 4, 614298; Spastic paraplegia 43, autosomal recessive, 615043) PMID:33688131 PMID:21981780; (both monoallelic and biallelic; Neurodegeneration with brain iron accumulation 4, MIM#	614298; Spastic paraplegia 43, autosomal recessive, MIM#	615043) PMID:20039086 PMID:21981780
- SPTAN1: green, (both monoallelic and biallelic; Spastic Paraplegia MONDO:0019064, SPTAN1-related; Autosomal dominant spastic paraplegia-91, with or without cerebellar ataxia (SPG91), MIM#620538) PMID:34526651
- CHMP3: amber, (biallelic; Hereditary spastic paraplegia (MONDO:0019064), CHMP3-related)

Parent terms: is a Neurology and neurodevelopmental disorders
